Relations of Homo sapiens GALNT15 in curated interaction databases, through Pathway Commons

GALNT15 interacts with CD200R1 (IntAct/BioGRID) [PMID 32296183]; CD79A (IntAct/BioGRID) [PMID 32296183]; CISD2 (IntAct/BioGRID) [PMID 32296183]; EVI2B (IntAct/BioGRID) [PMID 32296183]; FCRL6 (IntAct/BioGRID) [PMID 32296183]; FFAR2 (IntAct/BioGRID) [PMID 32296183]; FNDC9 (IntAct/BioGRID) [PMID 32296183]; GOLM1 (IntAct/BioGRID) [PMID 32296183]; IL27RA (IntAct/BioGRID) [PMID 32296183]; MR1 (IntAct/BioGRID) [PMID 32296183]; MUC1 (HPRD) [PMID 15147861]; PDCD1LG2 (IntAct/BioGRID) [PMID 32296183]; PDZK1IP1 (IntAct/BioGRID) [PMID 32296183]; RIGI (BioGRID) [PMID 32513696]; SLC30A2 (IntAct/BioGRID) [PMID 32296183]; SLC7A1 (IntAct/BioGRID) [PMID 32296183]; SPSB2 (IntAct/BioGRID) [PMID 21988832]; SYNPR (IntAct/BioGRID) [PMID 32296183]; TMEM179B (IntAct/BioGRID) [PMID 32296183].